Organism: Homo sapiens
Source: miEAA, miRWalk GO mature

microRNAs (20):
- hsa-miR-484
- hsa-miR-148b-3p
- hsa-miR-132-3p
- hsa-miR-100-5p
- hsa-miR-221-3p
- hsa-miR-210-3p
- hsa-miR-155-5p
- hsa-miR-181a-5p
- hsa-miR-10a-5p
- hsa-miR-149-5p
- hsa-miR-769-5p
- hsa-miR-30a-5p
- hsa-miR-615-3p
- hsa-miR-18a-5p
- hsa-miR-99b-5p
- hsa-miR-877-5p
- hsa-miR-197-3p
- hsa-miR-10b-5p
- hsa-miR-421
- hsa-miR-128-3p

microRNA set: GO0001740 barr body
